Transcription factor: MTERF1 (mitochondrial transcription termination factor 1)
Species: Homo sapiens
Database: ChEA3 tissue library, endocrine glands
Content: genes co-expressed with the factor in samples of this tissue

Co-expressed genes (300):
RP11-274B21.13 ASTE1 WDR53 MFSD1P1 TSTD3P RPL29P22 NOXO1 POLR1E C21orf91 ADPRM HSPA14 PPIAP14 RP11-333A23.2 RP5-1021I20.4 MTND2P2 CHCHD3P3 ZNF322 CTD-2562G15.2 EIF4A1P8 MED6 KNOP1P4 AKR1B1P7 LGALS17A HLA-L RP11-624D20.1
RP11-458D21.5 WRN POLD2P1 GAPDHP51 LINC00680 RP11-151H2.3 KRT18P31 ST7 RPL7L1P1 CTA-714B7.4 VDAC1P11 RP11-475I24.9 NUTF2P3 PLGLB1 RP13-235E23.1 RP11-29O6.2 GABRA4 RP11-708H21.1 RP11-307E17.11 GS1-309P15.4 AC092651.1 CTA-242H14.1 ATP1B3P1 RP11-72B4.2 RPS7P8
AC024082.3 HSD3BP4 AC125238.2 H3P12 SCN1A RP11-457M11.6 NPM1P23 AP000721.4 CCT7P1 SPDYE6 AP000304.12 RP3-334F4.2 GHRL RPA4 RP13-580B18.1 CTD-3107M8.2 RP11-57G10.1 RP11-278L15.6 PHB1P11 NAA30 RP11-382N13.1 RP11-446E24.4 RP11-496H15.2 TMEFF2 ZNF530
BTF3P13 RP11-274M17.1 RPL23AP77 COX6A1P3 RP1-37E16.12 ALG10 PPIAP28 RSU1P3 CTD-2186M15.1 TPM3P8 CSPP1 ERCC8 ZNF485 GAPDHS SUMO2P7 RP11-10D7.5 LRRC42 RP11-22B10.3 AC079776.4 SCFD2 RP11-16E18.1 MYL6P4 RPL23AP44 HTR3A RP11-548N1.1
SRP54-AS1 MORF4 KRT18P29 RMDN2 MTND5P23 GTF2F2P1 LRRTM4 TYW3 USP17L6P PPIAP30 SUGT1P1 RP1-102E24.9 RP11-422P24.9 RP11-439A17.5 FGF14 CSNK1A1 NDUFB8P2 RPS4XP16 RPL19P18 RP11-402P6.3 RP11-402P6.4 CTB-152G17.4 YAE1 RPS4XP15 PDE6D
DNAJC2 NDUFA3P6 RP11-641C17.4 MRPS6P2 GNG2 GOT2P2 YTHDF2P1 ST3GAL6 EEF1A1P21 RP11-555H23.1 BP-2189O9.2 BET1 RPS24P18 RP11-32P22.1 RPL7P12 RP11-15B24.5 HNRNPA1P52 ADAM6 INTS4P2 GNPNAT1 ULK4P3 RPS17P2 GSTO3P CAMK2A RPS24P16
CIBAR1 RPL30P13 HUS1B RIOX1 DUX4L16 HINT1P1 HSPA8P15 PPP2R2B ANKFN1 GAPDHP28 HMGN2P24 GAPDHP59 SEPTIN7P6 CRYBA1 RP11-114F3.2 TATDN2P1 KRT18P58 NUDT13 TET1 PDE3A BIRC8 OR10R1P RPL35P9 GS1-259H13.13 AC017078.1
AC005229.7 CTC-398G3.2 LA16C-349E11.1 UBE2NL RP11-710E1.1 AC013399.3 C9 RPS4XP10 GCSHP3 MORF4L1P5 CTD-2555K7.1 AGAP6 RPS3AP53 RP11-355K23B.1 NDUFB1P2 PRELID3BP11 RP11-69L16.3 OR52R1 CCDC42 VWFP1 AC097713.5 OR11A1 TPT1P2 SUMO2P10 PARGP1
ATP5F1AP7 RP11-318G8.2 RP13-225O21.5 RP11-334E6.2 PDZK1P1 FNTAP1 RP11-574E24.3 PTPN20CP ELL3 CTA-268H5.9 RP11-540B6.2 RP11-271C24.3 RP11-248E9.7 NPM1P28 RPS5P3 CASP8AP2 RP11-276H19.4 NDUFB4P3 RP11-885B4.2 PRKG1 RPL35AP19 PCBP2P1 RP11-93H12.3 TPT1P12 COX6CP7
RPL29P2 RP11-306I1.1 RP11-701B6.1 RP5-837J1.1 RP11-322E11.1 ELOCP32 CTD-2530H12.5 AC098592.6 CYB5AP4 HMGB3P19 AL590762.6 BORCS8P1 RP11-19J5.1 LA16C-306E5.1 RP11-750I4.2 RPS24P1 PRDX2P2 PIGPP3 VDAC1P8 HMGN1P4 RP11-174E22.2 RPS3AP52 CTB-180A7.8 RPS3AP35 CTD-2538A21.1
RP11-925D8.1 ANKRD20A19P IGSF5 RP1-13D10.5 WDR70 RARRES2P11 RP11-52B19.1 CECR7 TAOK1 FAM90A12 UBL5P2 RP11-255I10.1 GRPEL2 MRPS21P6 AC079305.5 AKR1C8 ARHGAP42P1 RP11-15H20.8 RP11-155G14.1 DNAJB13 RPL31P41 RP11-172C16.4 RPS18P1 HNRNPA1P18 RP11-791G16.4
CLIC1P1 IL23R UGT1A7 RP11-1023L17.1 RP11-459A10.1 NSRP1P1 TFF1 RP1-253B10.1 BCAS2 PRELID3BP6 RP11-65E22.2 CTBP2P4 RNF138P1 ZC3H10 RP11-295P9.2 RP11-28P17.3 AC244489.1 GPS2 PHB1P15 ULK4P2 RP11-471L13.3 TRIL ZNF442 MTND5P17 RPL23AP87
